Organism: Macaca mulatta
Source: Gene Ontology annotations
Aspect: biological process
Evidence codes: IBA biological aspect of ancestor; IEA electronic annotation

Genes annotated directly (1):
- AK1 (adenylate kinase 1): involved in, IEA

Genes annotated directly: involved in, IBA (6):
- DECR2 (2,4-dienoyl-CoA reductase 2)
- NME1 (NME/NM23 nucleoside diphosphate kinase 1)
- NME3 (NME/NM23 nucleoside diphosphate kinase 3)
- F7GWL3
- AK3 (adenylate kinase 3)
- AK4 (adenylate kinase 4)

Further genes annotated to more specific terms (50):
ATP5F1C, CTPS2, ATP5MC1, UMPS, ATP5ME, IMPDH1, LOC707476, ATP5F1D, F7ALL9, ATP5MC3, ATP5PD, ATP5PF, A0A5F8AJS7, ATP5F1E, ATP5MG, SLC25A13, ALDOA, COX11, NME5, A0A5F7ZJD3, TGFB1, ATP5F1A, F7GMK9, ATP5MC2, LOC698764,
UCK1, ATP5F1B, STOML2, F6ZYK2, UCK2, DONSON, NME9, MIMS2, IMPDH2, UCKL1, NME6, ATP5PB, A0A1D5QMD2, NME4, LOC706691, ATP8, HP, NME2, ATP6, CAD, LOC699117, A0A5F7ZTZ8, NME7, CTPS1, NUDT2

GO term: nucleoside triphosphate biosynthetic process
The chemical reactions and pathways resulting in the formation of a nucleoside triphosphate, a compound consisting of a nucleobase linked to a deoxyribose or ribose sugar esterified with triphosphate on the sugar.
Identifier: GO:0009142
Synonyms: nucleoside triphosphate anabolism; nucleoside triphosphate biosynthesis; nucleoside triphosphate formation; nucleoside triphosphate synthesis
Parent terms: is a biosynthetic process; is a nucleoside triphosphate metabolic process
Child terms with annotated genes: GTP biosynthetic process (12); UTP biosynthetic process (9); CTP biosynthetic process (17); ATP biosynthetic process (33)
